GO term: 4-oxoproline reductase activity
Species: Canis lupus familiaris
Database: Gene Ontology annotations
Description: Catalysis of the reaction: 4-hydroxy-L-proline + NAD+ = 4-oxoproline + NADH + H+.
Identifier: GO:0016617
Synonyms: hydroxy-L-proline oxidase activity
Parent terms: is a oxidoreductase activity, acting on the CH-OH group of donors, NAD or NADP as acceptor
Aspect: molecular function
Evidence codes: IEA electronic annotation

Genes annotated directly (1):
- BDH2 (3-hydroxybutyrate dehydrogenase 2): enables, IEA
